# protein localization to nucleus (GO:0034504)

Organism: Drosophila melanogaster
Source: FlyEnrichr library GO Biological Process 2018
Set type: genes annotated to a Gene Ontology biological process

Genes (46):
Tnpo-SR, Impbeta11, Nup214, Nup98-96, Nup54, Nup50, CG10950, Tnpo, lwr, Nup75, Gp210, Nup62, Nup358, Ran-like, mbo, Lst8, Cse1, ord, Nup205, Sec13, Nup188, Ntf-2r, Ntf-2, Fs(2)Ket, Lam,
CG14712, Nup153, Parg, hth, Ipo9, msk, CG10286, Ran, Nup133, Nup107, cdm, rictor, Nup93-1, Nxt1, Nup160, Sumo, Nup154, tim, Parp1, Ras85D, Nup93-2
